Disease: opioid abuse
Species: Rattus norvegicus
Database: Alliance of Genome Resources disease annotations
Description: A substance abuse that involves the recurring use of opioid drugs despite negative consequences.
Identifier: DOID:11206
Synonyms: opioid use disorder; OUD
Parent terms: is a substance abuse
Evidence codes: IDA direct assay; IEA electronic annotation; IEP expression pattern; IMP mutant phenotype

Associated genes (24):
- Npy2r (neuropeptide Y receptor Y2): implicated, IMP PMID:37572954
- Rgs2 (regulator of G-protein signaling 2): marker, IEP PMID:19664213
- Nr3c1 (nuclear receptor subfamily 3, group C, member 1): implicated, IMP PMID:9636221
- Grin2a (glutamate ionotropic receptor NMDA type subunit 2A): marker via orthology, IEA based on GRIN2A (Hsa)
- Ncam1 (neural cell adhesion molecule 1): implicated, IMP PMID:24399412
- Pnoc (prepronociceptin): marker, IEP PMID:31932450
- Galr1 (galanin receptor 1): implicated via orthology, IEA based on GALR1 (Hsa)
- Avp (arginine vasopressin): implicated via orthology, IEA based on AVP (Hsa)
- Fosb (FosB proto-oncogene, AP-1 transcription factor subunit): marker, IEP PMID:30632799
- Crhbp (corticotropin releasing hormone binding protein): implicated via orthology, IEA based on CRHBP (Hsa)
- Oprd1 (opioid receptor, delta 1): implicated via orthology, IEA based on OPRD1 (Hsa)
- Grin2b (glutamate ionotropic receptor NMDA type subunit 2B): marker via orthology, IEA based on GRIN2B (Hsa)
- Nr3c2 (nuclear receptor subfamily 3, group C, member 2): implicated via orthology, IEA based on NR3C2 (Hsa)
- Rgs4 (regulator of G-protein signaling 4): marker, IEP PMID:22056472
- Oprk1 (opioid receptor, kappa 1): implicated via orthology, IEA based on OPRK1 (Hsa) | marker via orthology, IEA based on OPRK1 (Hsa)
- Oprm1 (opioid receptor, mu 1): implicated via orthology, IEA based on OPRM1 (Hsa)
- Creb1 (cAMP responsive element binding protein 1): marker, IEP PMID:30632799
- Drd4 (dopamine receptor D4): implicated via orthology, IEA based on DRD4 (Hsa)
- Ankk1 (ankyrin repeat and kinase domain containing 1): implicated via orthology, IEA based on ANKK1 (Hsa)
- Pdyn (prodynorphin): marker, IEP PMID:24305833 | marker via orthology, IEA based on PDYN (Hsa)
- Slc1a2 (solute carrier family 1 member 2): implicated, IDA PMID:36470419
- Slc7a11 (solute carrier family 7 member 11): implicated, IDA PMID:36470419 | marker, IEP PMID:29604365
- Rgs10 (regulator of G-protein signaling 10): marker, IEP PMID:22056472
- Grin1 (glutamate ionotropic receptor NMDA type subunit 1): marker via orthology, IEA based on GRIN1 (Hsa)
